Organism: Homo sapiens
Source: Enrichr library Descartes Cell Types and Tissue 2021
Set type: marker genes of a cell type
Resource: https://descartes.brotmanbaty.org/bbi/human-gene-expression-during-development/

Genes (78):
ZNF723, L1TD1, KANK1, TRPV4, POTEC, TENM3, KCNG1, GLUD2, NAALADL2-AS2, GNA12, SLC22A11, DSC1, ZNRF3-IT1, MCOLN3, DSC3, SLC13A3, NRXN3, SLC27A2, FRMD6, SMAGP, GCNT4, SCAND3, EDARADD, SNOU13, SLC38A9,
TP63, PRSS12, LGR5, Y RNA, BFSP2-AS1, RPL7AP26, ATP6V0A4, IL1RAPL2, ZYG11A, CYP4F35P, RNU6-301P, SIRAL2, GPR87, GABRA4, KRT18P11, LRATD1, SLC28A2, FTLP14, GRAMD2A, RFX6, ISYNA1, ZNRF3, CLCA2, ANKRD65, MIR205HG,
CRISPLD1, OFCC1, MAP7D2, POF1B, RASSF6, HSPD1P6, RNU7-36P, POTEKP, HS6ST2, SLC13A4, ADCY2, LRP2, CYP2J2, OR8G1, AP1S3, SLC52A3, VSTM5, TTPA, FAM41C, TMEM150C, NALCN-AS1, MAST4-AS1, OVCH2, SIGLEC6, SLC6A4,
ALDH7A1, MAPK4, CTBP2P8

Gene set: Syncytiotrophoblasts and villous cytotrophoblasts in Placenta
